Pathway: Phosphoenolpyruvate Carboxykinase Deficiency 1 (PEPCK1)
Species: Rattus norvegicus
Database: PathWhiz, Enrichment Map gene sets
Identifier: PW121880
Note: members projected from human orthologs

Genes (15):
- Cad (carbamoyl-phosphate synthetase 2, aspartate transcarbamylase, and dihydroorotase)
- Bpgm (bisphosphoglycerate mutase)
- Tpi1l2 (triosephosphate isomerase 1 like 2)
- Fbp2 (fructose-bisphosphatase 2)
- G6pc3 (glucose 6 phosphatase catalytic subunit 3)
- Mdh2 (malate dehydrogenase 2)
- Pank4 (pantothenate kinase 4)
- Slc2a13 (solute carrier family 2 member 13)
- Pck2 (phosphoenolpyruvate carboxykinase 2 (mitochondrial))
- Eno1 (enolase 1)
- Gpi (glucose-6-phosphate isomerase)
- Mpc1 (mitochondrial pyruvate carrier 1)
- Galm (galactose mutarotase)
- Aldob (aldolase, fructose-bisphosphate B)
- Gapdhs (glyceraldehyde-3-phosphate dehydrogenase, spermatogenic)
